Compound: CEFIDEROCOL SULFATE TOSYLATE
Species: Homo sapiens
Database: Probes & Drugs

Targets (7):
- DACA: inhibitor; drug target
- DACB: inhibitor; drug target
- DACC: inhibitor; drug target
- FTSI: inhibitor; drug target
- MRCA: inhibitor; drug target
- MRCB: inhibitor; drug target
- MRDA: inhibitor; drug target
